GO term: long-chain fatty acid catabolic process
Species: Mus musculus
Database: Gene Ontology annotations
Description: The chemical reactions and pathways resulting in the breakdown of a long-chain fatty acid. A long-chain fatty acid has an aliphatic tail containing 13 to 22 carbons.
Identifier: GO:0042758
Synonyms: long-chain fatty acid breakdown; long-chain fatty acid catabolism; long-chain fatty acid degradation
Parent terms: is a long-chain fatty acid metabolic process; is a fatty acid catabolic process
Child terms with annotated genes: leukotriene B4 catabolic process (12)
Aspect: biological process
Evidence codes: IBA biological aspect of ancestor; IDA direct assay; IEA electronic annotation; ISO sequence orthology

Genes annotated directly (5):
- Aig1 (androgen-induced 1): involved in, IBA; IEA; ISO
- Abcd1 (ATP-binding cassette, sub-family D member 1): involved in, IEA; ISO
- Adtrp (androgen dependent TFPI regulating protein): involved in, IBA; IEA; ISO
- Acadl (acyl-Coenzyme A dehydrogenase, long-chain): involved in, IEA; IBA; ISO
- Lipe (lipase E, hormone sensitive type): acts upstream of or within, IDA PMID:16804080

Further genes annotated to more specific terms (12):
Cyp4a10, Cyp4a12a, Cyp4a12b, Cyp4a14, Cyp4a29, Cyp4a30b, Cyp4a31, Cyp4a32, Cyp4f14, Cyp4f15, Cyp4f18, Cyp4f40
